# ferric-chelate reductase (NADPH) activity

Organism: Mus musculus
Source: Gene Ontology annotations
Aspect: molecular function
Evidence codes: IBA biological aspect of ancestor; IDA direct assay; IEA electronic annotation; IMP mutant phenotype; ISO sequence orthology

Catalysis of the reaction: 2 a Fe(II)-siderophore + NADP+ + H+ = 2 a Fe(III)-siderophore + NADPH.

Genes annotated directly (3):
- Steap2 (six transmembrane epithelial antigen of prostate 2): enables, IDA PMID:16609065; IBA; IEA
- Steap3 (STEAP family member 3): enables, IDA PMID:16609065; IMP (occurs in blood) PMID:18955558; IBA; IEA; 1 more
- Steap4 (STEAP family member 4): enables, IDA PMID:16609065; IBA; IEA; ISO

Shown not to apply (1):
- Steap1 (six transmembrane epithelial antigen of the prostate 1): enables, IDA PMID:16609065

Identifier: GO:0052851
Synonyms: ferric reductase, NADPH-dependent activity
Parent terms: is a ferric-chelate reductase activity
